TSR1 (Homo sapiens): relations recorded in MSigDB transcription factor motif sets

TSR1 has its expression controlled by BACH1; DBP; EGR4; JUN; LEF1; MAZ.